# Uterine Cervical Neoplasms

Organism: Mus musculus
Source: miEAA, MNDR mature

microRNAs (11):
mmu-miR-143-3p, mmu-miR-181a-1-3p, mmu-miR-181a-2-3p, mmu-miR-181a-5p, mmu-miR-181b-1-3p, mmu-miR-181b-2-3p, mmu-miR-181b-5p, mmu-miR-181c-3p, mmu-miR-181c-5p, mmu-miR-181d-3p, mmu-miR-181d-5p
